Organism: Homo sapiens
Source: Enrichr library ARCHS4 TFs Coexp
Set type: genes whose expression correlates most with the named gene across public RNA-seq samples
Resource: http://amp.pharm.mssm.edu/archs4

Genes (299):
COX17P1, UQCC4, SPRYD7, RP11-550I24.3, RP11-372E1.1, RPL3P4, COPS9, ZNF506, KB-1582A10.1, IRX2, RP11-430L17.1, NUFIP1P1, RP11-744D14.1, TMEM171, RPL26, GAR1, SRM, YES1P1, ZNF3, RBFOX3, AC016739.2, RP11-216N21.2, MS4A10, AP006285.1, RPSAP1,
AP000620.1, HBQ1, SLC6A16, RPL18P11, MCUR1, ZNF584, AC004824.1, RPL23AP30, TRIM16L, RPL17P2, RWDD4P2, RP4-778K6.1, RP11-347H15.3, RPL29P3, NSUN5P2, RPL36AP53, RPL23AP16, ZNF775, HDGFP1, NDUFAB1, GFER, DNAJC24, RPS2, MNAT1, FTLP6,
CHCHD10, RPS26P56, TERF1P1, CARF, RP3-445O10.1, RPL23AP48, BOLA2B, RPS7P1, TWF1P1, C11orf91, MRTFB, DNAJC19P9, HNRNPA1P52, RPL23AP6, RP11-310N16.1, RPL23AP71, RP11-718B12.1, ZNF778, GLRA3, RP11-36C20.1, CENPM, RP11-322E11.6, NDUFA11, FYTTD1P1, PNLIPP1,
RIPPLY3, TMEM147, C1orf35, CCDC144BP, KRT18P17, HOXD13, EEF1B2P2, MRPL27, UBE3D, RPL10P14, CIRSR, MROH8, AC016716.1, TMPRSS7, CTD-2323K18.2, ANKK1, CENPS-CORT, LIM2, NPAS1, PUSL1, BTBD7, MRPS24, NDUFB4P12, HMX1, STX8,
RP4-800M22.1, AC104843.3, USP42, EIF3EP2, POLR3K, NUGGC, C19orf44, CENPF, RP11-690D19.1, UBE2E3, COPS7B, RAD51C, ADAMTSL2, RPS28P7, TMEM266, FGF20, CISD2, SH2D3A, CCDC24, EMC3-AS1, TEDC1, EEF1A1P41, TXNP1, NECTIN4-AS1, LRIT3,
AC007347.1, RPS10P2, NEURL2, SLX9P1, NBEAP3, CCDC18, LL0XNC01-131B10.2, TIMM13, RPL10AP5, HOXD11, RP11-506B6.7, TIMCCP1, CCDC27, RPL37P6, EBNA1BP2, RP11-83J16.3, DDT, GADD45GIP1, NDUFB7, SMIM11B, PPAN, RAB40B, RP11-211A18.1, CARS2, NDUFS6,
ZNF197, PSMG4, RPL36AP6, CRX, HOXA4, RP11-7F18.1, CIBAR1, MYG1, CTC-448F2.6, AL365202.1, NPB, COX4I1P2, NUBP2, NOC2LP1, CCT5P2, TMEM145, CIAO2A, RP11-545J16.1, SYF2P2, AC009414.1, RMDN2, MORN3, RP11-158N24.1, PRSS27, ZNF611,
MT-ND1, ZNF273, CTC-479C5.11, TCFL5, AC007229.3, RAPSN, BTF3P13, FOXRED1, NACAP8, RP11-640M9.4, NDUFB10, AC069154.4, RPS6P20, CTB-63M22.1, IGHVII-30-43, GTF2IRD1, AC021016.7, RP5-878I13.1, METTL26, RP11-6B6.3, SNAPC5, ZNF843, RP11-45P15.2, HERPUD1, NACA3P,
UXT, TRIAP1, ANKS1B, NRARP, TPGS1, AL049794.1, RP11-563H6.1, CHRM5, RPL17P49, SF3B5, RPL13AP2, C22orf42, HOXC9, KCNG2, TIMM8AP1, AC012671.2, CTD-2574D22.6, KRT8P3, TRPV3, RP11-864N7.2, GINS3, RPL6P30, ANKRD20A9P, GS1-257G1.1, CCDC116,
RPS4XP7, TRAJ23, CNPY2, SOD1, RP11-242C24.2, AP006285.2, AKR7L, KRT18P15, RPL5P31, RP5-864K19.6, AC104297.1, RP11-44D5.1, AOX3P, CTB-167G5.6, RP11-159H10.1, ZNF517, TMEM81, LILRA4, WDR73, AL109927.1, SULT2B1, TTLL10, RP11-389O22.5, SLC19A3, RP11-368M16.3,
AC092798.2, CTD-3141N22.1, ZRSR2, CHTOP, SMIM21, MLST8, PPM1J, DBX2, BCL2L2-PABPN1, PDCD2, RPS2P2, AC073657.1, ZNRD2, PDCD6IPP2, RP11-425L10.1, CDH15, RP11-692N5.2, RPS2P7, TFAP2B, PAGR1, RP11-248E9.7, AC008065.1, HSCB, HSD11B1L, HOXC4,
PSMD9, AC004824.2, TMEM116, CTC-281F24.5, GS1-393G12.13, MEIS3, PKIB, EMC7, NXNL1, THOC5, HOXA11, CFAP68, MRPL55, RPL31P56, FDX2, AC073072.1, RPLP1P13, RP11-354K4.1, AC108039.3, ABCB9, RP4-706A16.3, MCOLN1, KRT18P4, SNRPEP3

Gene list: MESP2 human tf ARCHS4 coexpression
